# amyotrophic lateral sclerosis type 2

Organism: Danio rerio
Source: Alliance of Genome Resources disease annotations
Evidence codes: IEA electronic annotation

An amyotrophic lateral sclerosis that has material basis in mutation in the alsin gene on chromosome 2.

Associated genes (2):
- als2a (alsin Rho guanine nucleotide exchange factor ALS2 a): implicated via orthology, IEA based on ALS2 (Hsa), Als2 (Dme), Als2 (Mmu)
- als2b (alsin Rho guanine nucleotide exchange factor ALS2 b): implicated via orthology, IEA based on ALS2 (Hsa), Als2 (Dme), Als2 (Mmu)

Identifier: DOID:0060194
Synonyms: ALS2; amyotrophic lateral sclerosis 2; AMYOTROPHIC LATERAL SCLEROSIS TYPE 2, JUVENILE; juvenile amyotrophic lateral sclerosis 2
Parent terms: is a Juvenile Amyotrophic Lateral Sclerosis
